Kinase: GRK2 (G protein-coupled receptor kinase 2)
Species: Homo sapiens
Database: KEA3, mentha library
Content: binding partners from mentha

Interacting proteins (55):
ACACA, ADRB2, AGTR1, ARRB1, CAV1, CCR4, CDC37, CSNK2B, CTR9, DDX6, DNAAF5, EDNRB, EGFR, EPHA2, FBXO25, FERMT2, FSHR, GIT1, GIT2, GNA15, GNAQ, GNB1, GNB2, GPR17, GRK3,
GRM1, HDAC6, HSP90AA1, HSP90AB1, KCNIP3, MDM2, MOV10, NARS2, PAPOLA, PDC, PDCL, PDE6G, PDGFRB, PEBP1, PLPBP, PPP1R16B, PPWD1, PRKCB, PRPF4, PTCH1, PTPRF, RASGRF1, RHO, RXRB, SLAIN2,
SNCA, SRC, TBC1D14, TUBB, UBC
